Phenotype: decreased length of glossopharyngeal nerve
Species: Xenopus laevis
Database: Xenbase phenotype annotations
Description: Decreased length or shortening of the glossopharyngeal nerve.
Identifier: XPO:0103563
Synonyms: short glossopharyngeal nerve

Genes whose perturbation gives this phenotype (2):
- mapt.S (microtubule associated protein tau S homeolog): morpholino injection PMID:25656701
- mapt.L (microtubule associated protein tau L homeolog): morpholino injection PMID:25656701
